# alpha-1,4-N-acetylgalactosaminyltransferase activity

Organism: Drosophila melanogaster
Source: Gene Ontology annotations
Aspect: molecular function
Evidence codes: IBA biological aspect of ancestor; IDA direct assay; IEA electronic annotation

Catalysis of the reaction: an N-acetyl-beta-D-galactosaminyl derivative + UDP-N-acetyl-alpha-D-galactosamine = an N-acetyl-alpha-D-galactosaminyl-(1->4)-N-acetyl-beta-D-galactosaminyl derivative + UDP + H+.

Genes annotated directly (2):
- alpha4GT2 (alpha1,4-galactosyltransferase 2): enables, IDA PMID:17498683; IBA; IEA
- alpha4GT1 (alpha1,4-galactosyltransferase 1): enables, IDA PMID:15130086; IDA PMID:17498683; IBA; IEA

Identifier: GO:0035248
Synonyms: alpha-1,4-GalNAc transferase activity
Parent terms: is a acetylgalactosaminyltransferase activity
